# Meckel syndrome 5

Organism: Rattus norvegicus
Source: Rat Genome Database disease ontology annotations
Evidence codes: ISO sequence orthology

A Meckel syndrome that has material basis in an autosomal recessive mutation of the RPGRIP1L gene on chromosome 16q12.2.

Genes annotated directly (1):
- Rpgrip1l (Rpgrip1-like): ISO from CTD; ISO from OMIM; ISO from ClinVar PMID:16199547

Identifier: DOID:0070119
Synonyms: Meckel-Gruber syndrome, type 5; Meckel syndrome type 5; MKS5
Parent terms: is a Meckel syndrome; is a polycystic kidney disease; is a Encephalocele
